Transcription factor: AR (androgen receptor)
Species: Homo sapiens
Database: ChEA3 tissue library, osteoblast
Content: genes co-expressed with the factor in samples of this tissue

Co-expressed genes (299):
TWIST1 CYP7B1 GALNT15 PTCH1 EHD3 IRAK3 ADGRA2 SALL1 NDN RIPOR3 FOXF2 APCDD1 MEIS1 SOD3 CFAP126 DAB1 EPHB6 SOCS1 ISL2 REXO1L2P BHLHE22 IRS2 GLUL ADH1B POR
GPRC5B SYPL2 AC114755.3 CHRDL1 PRR5 BRINP2 RP11-78F17.3 PTK2B RP11-114M1.3 PRIMA1 RASL11B YPEL4 OSR2 ALDH1A1 TCIM PTK7 SOD2 SIM1 ZNF519P3 ADCY3 CRABP1 ZNF775 CTBP1 OR7E4P CLDN23
ZNF516 ADH1A EEPD1 LDB1 TMT1A S1PR3 MAOA TNFAIP2 F10 OR13C2 RASL11A ANO4 CPXM2 SORBS1 FBLN1 MASP1 SLC7A7 ADAM33 SMPDL3A FOXF1 SHC3 OR7D4 ACVRL1 CEBPD RP11-288H12.3
TBX4 WEE1 PLEKHA6 FBLN2 PLXNC1 PTPRU TRIM35 CEBPB REPIN1 LMTK3 RSPO3 POM121L7P OLFM4 TWIST2 MBL3P ASTN1 ADGRD1 COL7A1 IRX1 PGM5 ADRA1B TRANK1 C1R TBKBP1 RARRES1
BMF RP11-111F16.2 ADM GJD3 POU2AF3 TBX5 SNCAIP KLF15 ZBTB16 TTTY25P GRK5 STOM PIK3R1 HSD11B1 GLUD2 AC011295.1 S1PR2 MARCHF10 TMEM140 EIF4A2P3 CLDN7 RP11-589F5.4 SAA2-SAA4 OTULINL NYNRIN
PDK4 EDNRB CLUHP3 ZNF703 PRSS59P TLE1 POM121L9P RAB3D PGM5P4 ITPKB HCG4P11 C1QTNF1 SLC39A8 THRA GGTLC2 OBSL1 CHKB-CPT1B MBL1P STAT5B DAPK2 WASHC2A ECE1 RP3-509I19.1 HSPB3 PISD
KCNJ2 NYAP1 DPT SLC10A6 AP5B1 CYP19A1 APOD CDC20P1 SLC26A6 FRAS1 MATN2 POM121L1P POM121L3P ACSS1 RGCC CSF1 DENND2B SLC40A1 PCDH8P1 PDZK1IP1 LINC02572 KRT8P48 C3 RASL12 EGLN2
DKK1 FRAT1 EIF4BP2 C1RL GRAMD4 OAF IL15RA TNIP2 MAB21L1 LSS CDC42EP4 HOXC13 GPR153 PLB1 SIX5 C1S HLA-H FLYWCH1P1 CHRM2 SHOX2 MIA-RAB4B CIMAP1B CTDSP2 IL1R1 AC073610.5
TNFSF13B AVIL HOXD13 CLIC6 AC234582.2 SBNO2 SLC9A9 SFRP1 LRP1B STK11 SNX19P2 IRS1 CLU PGS1 LGALS9 TECPR2 PPARG CD79B CNNM1 TMEM79 DNMT3A CD7 WNT2 TYMP GSTT1
COL27A1 GLDN FAM167B ARID3A KCNS3 ZNF746 SSH2 TDRD10 OPRL1 RBMS1P1 RP11-574F21.3 CHST7 TBX3 LAMA4 NFIA CUBNP3 STRA6 HSD17B1P1 ATXN7L2 ITPKC NIPAL4 NYX RPS2P24 FAM197Y4 TAS2R38
PRICKLE3 CTD-3214H19.16 CH17-39B16.2 SNX27 AC009091.1 OR10R2 RP11-113C12.8 PCDH8 SLC2A10 MLLT6 KCNJ8 CYP27A1 OR52N1 RP11-379K17.2 XPC TSPOAP1 COL16A1 OR6Y1 AEBP1 PKD1L2 FOXL2 MAML3 CFD EBF4 SAA2
RP11-353H3.1 FAM107A LY75-CD302 HDAC5 TRABD2A BMP4 OBSCN ABCB10P1 AC003045.1 AC005040.3 AC005477.1 AC008132.14 AC009947.5 AC010492.5 AC114812.5 AC136896.2 ADAD1P2 AP000648.3 BMP6P1 BOD1P2 BPY2 BPY2B BPY2C CA5AP1
